positive regulation of G2/M transition of mitotic cell cycle
Homo sapiens, Harmonizome dataset GO Biological Process Annotations 2025

Any process that increases the rate or extent of progression from G2 phase to M phase of the mitotic cell cycle. (Gene Ontology, GO_0010971)

Link: http://amigo.geneontology.org/amigo/term/GO:0010971
Set type: biological process
Association: gene-biological process associations from curated gene annotations
Measurement: association by literature curation

Genes (21):
RAD51B PHOX2B DTL CDC25B RRM1 VPS4B FBXO5 BRD4 CDK1 RAB11A RRM2B CCND1 CDC7 STOX1 RAD51C RCC2 CDC25A CDK4 DBF4B CDC25C CCNB1
